Organism: Homo sapiens
Source: Harmonizome dataset NURSA Protein Complexes
Set type: protein complex
Association: protein-protein complex associations by identification of protein in complex recovered using IP-MS
Measurement: protein complex by immuno-precipitation followed by mass spectrometry

Genes (188):
VIM TRIM33 GAR1 RUVBL1 UBQLN1 MTA2 PUF60 DIDO1 HNRNPC API5 RIF1 RAVER1 TENT2 TUBA1B WDR37 RPL3 ZIK1 HSPA6 CAPZA1 MYL12B HSPA8 CCT5 RFC5 C4B RPS14
GAPDH TRIM28 MATR3 PDS5A POLDIP3 RPL27 DDX17 HNRNPU CALML5 CBR1 ABRAXAS2 MYL6 HARS1 NFYA TMPO RPLP2 CCAR2 KLHL11 UTRN PRDX1 SEC16A LMNA CCT8 TPR HNRNPK
PCBP1 ARHGEF2 HSP90AA1 MAGED2 HNRNPL IQGAP1 RFC3 DTNA DNM1L DKC1 FIP1L1 MAD1L1 HSPA1B TOP2B ERH XRN2 ILF3 SHROOM3 HNRNPM KCTD3 HSP90AB1 PCBP2 NUCLEOLIN HSPA1L RPL13
YBX3 RPLP1 DDX5 U2AF2 TUBA1C DDX39A MDC1 CLUH TOP2A MKI67 NOLC1 ACTB DDX52 IL1R1 SYNCRIP RPS27A BABAM2 NUMA1 RPS18 CAPZB H2BC10 EPRS1 PACS1 DLAT RFC2
HSPB1 SHKBP1 DSP PARG DDX19A NPM1 RPS3 GTF3C2 EEF1A1 FGA DNM2 TARDBP H2BC13 BRCC3 HUWE1 HSPA5 EXOSC3 CCT6A EEF1A2 TRIP13 DDB1 H2AZ2 BEND6 DCD BABAM1
CCT7 CSTA PFKP TUBA3E GATA6 DRC3 RPL11 RFC4 EXOSC10 EXOSC4 HNRNPUL2 TRIM24 NDRG1 RPS8 GTF2I TUBB UBR5 SNU13 PM20D2 TP53BP1 H2AC8 SEPTIN9 TUBB4B HSPD1 RPS25
RPS4X SRP9 AKAP8L HRNR RBBP4 PRKDC H4C1 VPS33B TRIM25 ALYREF RPL8 CAPZA2 POLR1A RPS13 PKN2 JMJD1C HSPA1A CDKN2AIP PDHX PRPF31 CARMIL1 DYNC1H1 ACTL6A PABPC1 PTBP1
RPL37 PIK3CA RPLP0 DDX3Y GPHN EIF4A3 YBX1 WDHD1 PARP1 SP1 U2AF1 PCMT1 XPO4

Gene list: BL4553 (TRIM33)
